ZNF519 (zinc finger protein 519)
Homo sapiens, ChEA3 tissue library, all tissues

Content: genes co-expressed with the factor in samples of this tissue

Co-expressed genes (300):
WTIP, AL023806.1, CCDC125, ASB3, RPAP2, CFAP69, INTU, FRK, TIGD1, CCDC122, FAM241A, XRCC2, ZNF670-ZNF695, CLN5, FAM228B, MMS22L, NOPCHAP1, KIAA1328, PGBD2, HTN1, SHISA9, ACOT11, KCNV1, ZC3H11D, CCDC169,
ERVW-1, HELB, TMEM212, MIPOL1, B4GALNT2, ADAMTSL3, TEX9, FSIP2, SPATA6L, MTRFR, BLOC1S6, FBXO15, ASPA, MCF2L2, CYB5R5, ATP9B, WDPCP, OLA1P3, INO80C, LINC02898, ATXN3, RP11-307A17.2, ODF2L, REXO1L1P, TMEM182,
MORC4, LHFPL5, CHRNA7, RP11-10O17.1, TMEM45A, AP002962.1, ZNF471, IGFL4, NXNL2, ASTN2, STK33, APOL4, AKR1B15, AC008072.1, RASEF, ZNF37A, DYNAP, TPH2, FGF13, PCDHA4, RP11-455G16.1, FTO, CYB5R4, ZSCAN30, SULT1B1,
NEDD4, ZBTB8B, CYSLTR1, CCDC30, KYNU, MBD5, TTC7B, POU5F2, CDKL5, CA5A, EFCAB3, SRD5A1, GSTO2, TOGARAM2, CFAP54, GALR1, ZNF445, MYLK3, FOXL2NB, ZNF8, KCNE4, RNFT2, DDHD1, ADAM32, SLC35E3,
GNRHR2, RP11-153M7.3, MYORG, MPV17L, C4orf36, SLC22A25, RP11-536C10.3, ALG11, HNRNPA1P54, ARHGAP28, ABCA9, RPS6KA5, ZNF280D, AP4S1, SPTLC3, TCAF2, EPPIN, ZNF793, TTC34, ZNF431, PDE6A, HINFP, CMSS1, SLFN12L, LINC00680,
CTD-2554C21.2, RP11-124L9.2, RP11-484L7.2, ROCK1P1, HLA-L, TMC2, ORC4, RP11-646I6.3, FAM221A, TCF23, HELLS, GPR137C, POTEC, ZNF891, ZDHHC15, ARL17A, UNC80, ANKLE1, ZNF26, LRIG2, SFT2D2, PKD1L2, RP5-1000K24.2, SHPRH, FCRL5,
ZNF37BP, ATP10B, SMAD2, EYS, SCART1, C12orf76, TEX35, RP11-308D16.2, UTS2B, ZNF347, RP5-1063M23.3, ZNF382, CSPG4P12, AGO3, ZNF814, C4BPB, WHAMMP3, CEP43, SCAND2P, ZNF621, CHST12, DNM1P51, SFXN2, ZBTB8A, ARID2,
ZNF713, PAAF1, CNTLN, CAPS2, DMAC2L, SLC14A2, SULT1C5P, C15orf40, TSLIG3C, GLIPR1L2, ZNF506, FBXL2, C2orf81, RAD51D, ATP5MGL, PRDM7, CEP162, EFCAB6, KIR3DX1, CTC-281F24.3, ACBD7, GRAMD4P3, ALG9, POLR2J3, CPLANE1,
SAG, RPP14, TCEANC2, ZBTB25, TTC21B, KIAA2012, ZNF850, LDHAL6CP, PGM5P2, SLC27A5, HCAR1, PPP5D1P, C12orf60, PGBD1, TCTN1, SHC4, CFAP92, OPRD1, SZT2, GABPB2, DPY19L2P2, BMS1P1, CCDC144A, FOXD4L5, MTAP,
LATS1, ALPK1, KPNA5, QSER1, PATE4, KCNMB1, TRIM73, ZNF383, CECR7, KLRD1, CCDC90B, OPA3, RP11-386I23.1, WFDC1, RILPL1, PCSK5, RGPD5, GLB1L3, BCAS4, RP11-74M13.4, PEX26, PLEKHA5, SKIDA1, ZNF121, ZNF780A,
CRYBB2P1, CTD-2311M21.2, CFAP97D1, CYP3A5, STAM, EFCAB12, ZNF470, METTL21A, RP11-286N22.8, RP11-47I22.4, HLA-DQA1, LRRC57, ANKRD36BP2, ARHGAP11B, COX18, MDM4, RP1-76C18.1, STARD9, C2orf92, ZNF714, CRX, HTRA4, ZNF480, ZNF233, DRC8,
EFHC1, ZNF788P, RP11-551L14.4, ALG10B, DISP2, TBC1D32, REL, FAM227A, ZNF674, FAM47E, DNAJC10, RP11-749H20.3, OPHN1, KLF8, ZNF587, RP11-169L17.3, ZNF774, CNTNAP3B, ZNF124, FAM111B, ZNF527, PRDM5, EPB41L4A, ZNF829, CATSPER2
